microRNA set: KCNE1
Species: Homo sapiens
Database: miEAA, miRTarBase mature

microRNAs (2):
- hsa-miR-1-3p
- hsa-miR-361-3p
